primary ciliary dyskinesia 43
Rattus norvegicus, Rat Genome Database disease ontology annotations

A primary ciliary dyskinesia characterized by reduced generation of multiple motile cilia, onset of respiratory insufficiency soon after birth, recurrent upper and lower respiratory infections,variable infertility, and laterality defects in about half of patients that has material basis in heterozygous mutation in FOXJ1 on chromosome 17q25.1.

Identifier: DOID:0111856
Synonyms: CILD43; FOXJ1-RELATED DISORDER; primary ciliary dyskinesia 43 with or without situs inversus
Parent terms: is a autosomal dominant disease; is a primary ciliary dyskinesia
Evidence codes: ISO sequence orthology; ISS sequence or structural similarity

Genes annotated directly (1):
- Foxj1 (forkhead box J1): ISO from OMIM; ISO from ClinVar PMID:25741868; ISS from MouseDO
